Phenotype: larval abdominal 1 B-subperineurial glial cell
Species: Drosophila melanogaster
Database: FlyBase phenotype annotations (phenotypic class, or the anatomical structure affected)
Description: Any larval B-subperineurial glial cell (FBbt:00001276) that is part of some larval abdominal 1 neuromere (FBbt:00111033).
Identifier: FBbt:00001277
Synonyms: B subperineurial glial cell 1; B-subperineurial glial cell 1; B-subperineurial glial cell of abdominal segment 1
Parent terms: is a larval B-subperineurial glial cell; part of larval abdominal 1 neuromere

Genes whose perturbation gives this phenotype (1):
- Ubx (Ultrabithorax): Ubx<6.28> PMID:7956832
